Organism: Homo sapiens
Source: Enrichr library DSigDB
Set type: genes related to a drug: targets, kinase assay hits, perturbation signatures and literature links
Resource: http://tanlab.ucdenver.edu/DSigDB/DSigDBv1.0/

Genes (23):
DRD3, KIT, NR5A1, CYREN, COG3, GALR3, IFNB1, TDP1, APP, ESR1, CASP3, TPSD1, MDM4, CD22, IL2RA, YES1, MDM2, BCL2, JAK2, MTR, DCK, TP53, NFE2L2

Gene list: Cladribine BOSS
